# ERCC4

Organism: Homo sapiens
Source: Harmonizome dataset Pathway Commons Protein-Protein Interactions
Set type: interacting protein
Association: protein-protein associations from low-throughput or high-throughput protein-protein interaction data
Measurement: association by data aggregation

excision repair cross-complementation group 4. The protein encoded by this gene forms a complex with ERCC1 and is involved in the 5' incision made during nucleotide excision repair. This complex is a structure specific DNA repair endonuclease that interacts with EME1. Defects in this gene are a cause of xeroderma pigmentosum complementation group F (XP-F), or xeroderma pigmentosum VI (XP6).[provided by RefSeq, Mar 2009] (NCBI Entrez Gene Database, 2072)

Genes (209):
AHCYL1, AHCYL2, ALB, ALYREF, ANXA1, ARHGEF4, ASPRV1, ATG3, ATG4B, ATG7, CALM1, CALML3, CALML5, CAND1, CDSN, COPG1, COPS7A, CUL1, CUL2, CUL3, CUL4A, CUL4B, CUL5, DCAF1, DCAF10,
DDA1, DDB1, DDX20, DNAJB6, DSC1, EEF1A1, EEF1A2, EEF2, EIF2A, EME1, EMG1, ERCC1, ERCC6, F7, FABP5, FANCA, FANCG, FBXW4, FKBP10, FLG, GABARAP, GABARAPL1, GCN1, GEMIN4, GEMIN6,
GID8, GTF2H1, H2AX, H2BC21, HARS1, HP, HSPB1, HUWE1, IGHA1, IGHM, IGKV1-5, IGLC1, IPO7, KARS1, KEAP1, KPNA1, KPNA3, KPNA4, KRT3, KRT4, KRT84, LRRC1, MAGED1, MCM4, MCM5,
MKLN1, MSH2, MSH3, MUS81, MYH11, MYO1C, NAE1, NCAPD3, NEDD8, NOP53, NUP153, NUP188, NUP50, PAGR1, PCNA, PGAM5, PIAS1, PIAS2, PLK1, PNMA2, POLR2A, POLR2B, POLR2C, POLR2D, POLR2E,
POLR2F, POLR2G, POLR2H, POLR2I, POLR2J, POLR2K, POLR2L, PPP2R3A, PRKCI, PRPF3, PSMA1, PSMA2, PSMA3, PSMA4, PSMA5, PSMA6, PSMA7, PSMB1, PSMB2, PSMB3, PSMB4, PSMB5, PSMD11, PSMD6, PSME3,
RAD52, RAN, RANBP9, RANGAP1, RNASEH1, RNF20, RPL10A, RPL11, RPL12, RPL13, RPL18, RPL21, RPL23, RPL24, RPL26, RPL27, RPL29, RPL30, RPL31, RPL35A, RPL5, RPL6, RPL7, RPL7A, RPL8,
RPN1, RPS11, RPS13, RPS14, RPS15A, RPS16, RPS2, RPS20, RPS23, RPS26, RPS3, RPS4X, RPS6, RPS7, RPS8, S100A8, SCN1A, SERPINA1, SERPINB4, SERPINB5, SF3B3, SLC25A13, SLIRP, SLX1B, SLX4,
SLX4IP, SMN2, SPTA1, SPTAN1, SQSTM1, SSRP1, STK4, STRAP, SUMO2, SUMO3, SYNE2, TADA2A, TAF1, TARS1, TERF2, TERF2IP, TEX10, TF, TGM3, TIMM17B, TIMM44, TSPYL1, UBA52, UBC, UBE2B,
UBE2M, UBE2O, UBR5, UQCRC2, VPS26A, XPC, YWHAG, YWHAH, ZYX

Link: http://www.ncbi.nlm.nih.gov/gene/2072
